# viral RNA genome packaging

Organism: Homo sapiens
Source: Gene Ontology annotations
Aspect: biological process
Evidence codes: IEA electronic annotation; IMP mutant phenotype

The packaging of viral RNA (single-stranded or double-stranded) into a nucleocapsid.

Genes annotated directly (2):
- DDX6 (DEAD-box helicase 6): involved in, IMP PMID:22022269
- PC (pyruvate carboxylase): involved in, IMP PMID:23861867

Complexes and other annotated entities (1):
- RNA dimerization signal from Homo sapiens (PDB 6BG9, chain B): involved in, IEA

Identifier: GO:0019074
Parent terms: is a viral genome packaging
